Bacillus subtilis: curated Gene Ontology annotations
Source: UniProt-GOA
Evidence codes: EXP inferred from experiment; IDA direct assay; ISS sequence or structural similarity

antibiotic biosynthetic process (biological process, GO:0017000)
- bacA (Prephenate decarboxylase): involved in, ISS
- bacB (H2HPP isomerase): involved in, ISS

defense response to bacterium (biological process, GO:0042742)
- Q9R5C6 (Antibacterial protein LC3): involved in, IDA PMID:1295599

DNA (cytosine-5-)-methyltransferase activity (molecular function, GO:0003886)
- hsdFM (Type II methyltransferase M.BsuFI): enables, EXP PMID:2108858

L-amino-acid alpha-ligase activity (molecular function, GO:0034026)
- bacD (Alanine--anticapsin ligase): enables, ISS

carboxy-lyase activity (molecular function, GO:0016831)
- bacA: enables, ISS

catalase activity (molecular function, GO:0004096)
- CatBsu (Manganese catalase): enables, EXP PMID:33737179

cobalt ion binding (molecular function, GO:0050897)
- bacB: enables, ISS

intramolecular oxidoreductase activity, transposing C=C bonds (molecular function, GO:0016863)
- bacB: enables, ISS

iron ion binding (molecular function, GO:0005506)
- bacB: enables, ISS

mannan endo-1,4-beta-mannosidase activity (molecular function, GO:0016985)
- P55278 (Mannan endo-1,4-beta-mannosidase): enables, ISS

site-specific DNA-methyltransferase (adenine-specific) activity (molecular function, GO:0009007)
- hsdBM (Type II methyltransferase M.BsuBI): enables, EXP PMID:1480472

type II site-specific deoxyribonuclease activity (molecular function, GO:0009036)
- hsdFR (Type II restriction enzyme BsuFI): enables, EXP PMID:1721700
- bglIIR (Type II restriction enzyme BglII): enables, EXP PMID:10655616
- hsdBR (Type II restriction enzyme BsuBI): enables, EXP PMID:1480472
- bglIR (Type II restriction enzyme BglI): enables, EXP PMID:9736624

extracellular region (cellular component, GO:0005576)
- Q9R5C6: located in, IDA PMID:1295599
- P55278: located in, ISS
- P83879 (Subpeptin JM4-B): located in, EXP PMID:16211432
- P83878 (Subpeptin JM4-A): located in, EXP PMID:16211432

plasma membrane (cellular component, GO:0005886)
- comQ (Tryptophan prenyltransferase ComQ): located in, ISS
